microRNA set: C6orf223
Species: Homo sapiens
Database: miEAA, NPInter mature

microRNAs (2):
- hsa-miR-493-5p
- hsa-miR-196b-3p
